Organism: Mus musculus
Source: Alliance of Genome Resources disease annotations
Evidence codes: IEA electronic annotation

Associated genes (6):
- Ccl26 (C-C motif chemokine ligand 26): marker via orthology, IEA based on CCL26 (Hsa)
- Gdnf (glial cell line derived neurotrophic factor): marker via orthology, IEA based on GDNF (Hsa)
- Gfra1 (glial cell line derived neurotrophic factor family receptor alpha 1): marker via orthology, IEA based on GFRA1 (Hsa)
- Il5 (interleukin 5): marker via orthology, IEA based on IL5 (Hsa)
- Stat3 (signal transducer and activator of transcription 3): marker via orthology, IEA based on STAT3 (Hsa)
- Vtn (vitronectin): implicated via orthology, IEA based on VTN (Hsa)

Disease: Churg-Strauss syndrome
A vasculitits that is systemic vasculitis realized as blood vessel inflammation and has symptom asthma along with hay fever, rash and gastrointestinal bleeding.
Identifier: DOID:3049
Synonyms: allergic angiitis; Allergic Angiitis and Granulomatosis; Allergic Granulomatosis; allergic granulomatosis angiitis; Allergic Granulomatous and Angiitis; Allergic Granulomatous Angiitis
Parent terms: is a Granuloma; is a Anti-Neutrophil Cytoplasmic Antibody-Associated Vasculitis
